# GGGCAGU

Organism: Mus musculus
Source: miEAA, miRBase Seed family mature

microRNAs (1):
- mmu-miR-7676-5p
